NorR2 iModulon
Vibrio natriegens ATCC 14048, iModulonDB, dataset precise104

Regulator: NorR2
Function: Nitrosative stress response
Category: Stress response
Overlap with the known regulon: precision 20%, recall 67%
Method: independent component analysis of an RNA expression compendium
Expression variance explained: 0.31%

Member genes:
- PN96_RS05930: membrane protein
- PN96_RS05935: formate dehydrogenase subunit gamma [Energy production and conversion]
- fdh3B (PN96_RS05940): formate dehydrogenase FDH3 subunit beta [Energy production and conversion]
- PN96_RS05945: formate dehydrogenase subunit alpha [Energy production and conversion]
- PN96_RS05950: transcriptional initiation protein Tat [Function unknown]
- PN96_RS05955: molecular chaperone [Function unknown]
- PN96_RS05960: 4Fe-4S binding protein [Energy production and conversion]
- PN96_RS05970: DUF3305 domain-containing protein [Function unknown]
- hcp (PN96_RS07680): hydroxylamine reductase [Energy production and conversion]
- PN96_RS07685: hybrid-cluster NAD(P)-dependent oxidoreductase [Energy production and conversion]
